GOBP_G_PROTEIN_COUPLED_OPSIN_SIGNALING_PATHWAY
Homo sapiens, MSigDB 2026.2.Hs, GO biological process

G protein-coupled opsin signaling pathway

Exact source: GO:0016056

Members (23):
- ARR3 (arrestin 3)
- CAMKMT (calmodulin-lysine N-methyltransferase)
- GNAT1 (G protein subunit alpha transducin 1)
- GNAT2 (G protein subunit alpha transducin 2)
- GRK1 (G protein-coupled receptor kinase 1)
- GRK4 (G protein-coupled receptor kinase 4)
- GRK7 (G protein-coupled receptor kinase 7)
- GUCY2D (guanylate cyclase 2D, retinal)
- GUCY2F (guanylate cyclase 2F, retinal)
- NMT1 (N-myristoyltransferase 1)
- NMT2 (N-myristoyltransferase 2)
- OPN1LW (opsin 1, long wave sensitive)
- OPN1MW (opsin 1, medium wave sensitive)
- OPN1MW2 (opsin 1, medium wave sensitive 2)
- OPN1MW3 (opsin 1, medium wave sensitive 3)
- OPN1SW (opsin 1, short wave sensitive)
- PDE6A (phosphodiesterase 6A)
- PDE6B (phosphodiesterase 6B)
- PDE6C (phosphodiesterase 6C)
- PDE6H (phosphodiesterase 6H)
- RGS9 (regulator of G protein signaling 9)
- RHO (rhodopsin)
- SAG (S-antigen visual arrestin)
